Organism: Mus musculus
Source: ChIP-Atlas target genes
Method: ChIP-seq peaks within 1 kb of the transcription start site, averaged over public experiments; at most 1,000 genes are listed

Genes ranked by mean peak score (1000):
H4f16 H3c6 H1f4 H2bc6 H1f3 H4c3 H1f2 H4c14 H3c15 H3c14 H2ac19 H2ac18 H4c11 H3c7 H2bc18 H3c13 H2bc21 H2ac21 H2ac20 H4c4 H3c3 H1f5 H4c17 H4c8 H2bc24
H2bc23 H2ac24 H2ac23 H3c11 H2bc4 H2ac6 H4c9 Asmt H3c10 H3c2 Dapk3 H4c6 H4c18 H4c1 Polg2 Zc3h10 H3c1 H2bc15 H2ac15 H4c12 H3c8 Nat10 H2bc8 H2ac8 Sumf2
B3galt4 Impdh2 H4c2 H2bc9 Epn1 Gramd2a Dnajb14 Mynn H2bc13 H2ac13 H3c4 H2ac4 Eci1 H2bc12 H2ac12 Ccn1 Amdhd2 Snapc5 Ppp1r10 Scamp3 Lmln 1810009A15Rik Trim41 H2bc11 H2ac11
H2bc22 H2ac22 H2bc3 Exosc6 Rrp36 Polr3e Scfd1 Mettl26 Npm3 Rpl41 Rnf225 Ier2 Smarcc2 Ftl1 Atf4 Nras Sspn Actg1 Oasl1 Polg H2ax Slc5a5 Mrps18b Knl1 Eif1
Hax1 Egr1 Ndufs7 Scrib Ddah2 Tusc2 Nnat Ier3 Flot1 Cdh24 Acp6 H1f1 Spmap1 Inpp5e Actb Rpl10a Pnpla6 Klf7 Exd1 Chp1 Cxcl1 Pgk1 Ctnna3 Pex39 Naprt
Rusc1 Agbl5 Junb Ndst2 Pygo2 Poldip3 Man2c1 Ddit4 Ilf2 Zbtb11 Wbp4 Elf1 H2bc1 H2ac1 Gtf2a2 Gcn1 Pip5k1c Gadd45g Ccl7 Foxred2 Ccdc107 Wdr27 1600012H06Rik Gabarap H2bc14
Gtf3c6 Cox18 Chek1 Ccl2 Psip1 H2ac25 Rps11 Maml1 Kctd5 Pofut4 Rrp1 Inpp5f Secisbp2 H1f0 Csnk1d Fmc1 Apc2 Psen1 Zfp672 Ccdc97 Eef1a1 BC029722 Lasp1 Hexim2 Mterf1a
Hsd17b8 Plekhg2 Tst Mpst Micu2 H3f3b Ufsp1 Galnt10 BC031181 Ndufb1 Cpsf2 Tia1 Rdm1 Abca7 Ccn2 Rnase4 D8Ertd738e Ang Rbm4b Diaph1 Hdac2 Nap1l5 Rbm22 Msh4 Mien1
Tlcd2 Tigd5 Eef1d Faap100 Sco2 Septin11 Kti12 Cxcl5 Atrnl1 Zbtb21 Dph7 Tex14 Nop2 Col1a2 Rpl3 Cited2 Ppm1l 2310033P09Rik Hyls1 Gpx1 Eif4a1 Srxn1 Ss18 Edc4 Noct
Hmces Isca1 Prkag1 Prmt5 Rps29 Cpt1c Id3 Rab11a Mterf1b Tinf2 Ankrd13a Vim Gm13290 Gm13289 Gm13285 Dyrk1b Rpl36 Gcat Elmo3 Pdf Tmem260 Hyal2 Slc3a2 Tedc2 Kdm3b
Rnf216 Cfap418 Ap5z1 Mtf2 Mia2 Ddx55 Rwdd1 Mrpl53 Gpn2 H2ac10 Sacm1l Tmem179b Eef2k Tssc4 Thbs1 Rad23a Znfx1 Lta4h Rhob Ppp6r3 Atg10 Chmp2a Fbxw9 Hnrnpa1 Cbx5
Fyco1 Thoc6 Gm13288 Hcfc1r1 Zfp219 Adprs Acta2 Mtfr2 Zdhhc6 Vti1a C87436 Lrpprc Pxk Nxf1 Pomt1 Snx14 Srrd Hps4 Matr3 Gm13275 Cep164 Fbxo31 Fam53c Atg12 Ap3s1
Gm13287 Mt1 Flcn Cyb5r1 Donson Yipf2 Timm29 B4gat1 Mcts2 Atat1 Pkia Rita1 Rgl2 Ddx54 Tmsb10 Akap8 Raly Wasf1 Cdc40 Ptdss1 Mterf3 Mpv17 Mlst8 Psmb3 Ephb2
Eapp Slc25a11 Rnf167 Gas1 Cul2 Uchl3 B3gnt9 Samm50 Frat1 Gzmm Atg101 Cfap69 Fam177a2 Fam177a Phtf1 Cetn3 Phrf1 Nol7 Gmip Pfdn4 Gipc1 Bud13 Cmc2 Cenpn Supt16
Npm1 Tlcd1 Frat2 Gm13276 Kmt2e Rnasek Acadvl Id1 Eed Zfp143 Tnpo2 Gm13272 Btbd9 Nmral1 Hspa8 Smc3 Fus Tuba1b H2bc7 H2ac7 Fbxl14 Uckl1 Trmt10a Mttp Polr1has
Polr1h Cspp1 Cops5 Magohb Rabgap1 Got2 Haspin Sra1 Uqcrh Sp1 Lrrc41 Tpgs2 Setd6 AW554918 Clec2d Ing4 Tbk1 Fbxo33 Sash1 Fads1 Phf1 Zcwpw2 Fam227b Dtwd1 Azi2
Mrpl12 Pcbd2 Farp2 Adnp Tmem230 Bbs10 Col1a1 Arf4 Abhd10 Mettl1 Eef1akmt3 Xtbd1 Cdk5rap2 Adamts5 BC107364 Zfp202 Pold1 Tektip1 Man1b1 Myl12b Cln8 Usp19 Itfg2 Zfp513 Ppfia4
Anapc10 Abce1 Sft2d3 Ccdc110 Rex1bd Slbp Ptcd2 Mrps27 Cd164 Adat1 Pmf1 Prr7 1810030O07Rik Pdlim5 Prrt2 Cyba Mis18bp1 Sack1e Lgals1 Kdm1a Gm13279 Gm13278 Nphp4 Kcnab2 Vwa7
Polr2a Cox20 Ttll7 Praf2 Sirt7 Fam227a Cby1 Taf10 Cdca7l Tcp11l2 Ptx3 Mga Selenow Atp5mc2 Tmtc3 Cep290 Vps28 Ifnz Slc35e2 Zbtb37 Gabpb2 Cdk12 Scand1 Cnbd2 Cdiptos
Cdipt Tpm4 Atf7ip Impact Gnas Cyp21a1 Gsto2 Fam174c Tmem184b Fis1 Rfesd Srek1ip1 Cwc27 Tmem185b Tmbim4 Krtap4-25 Ccdc138 Paip2 Atp5f1e Rpf1 Rbsn Nudt16l1 Nol8 Cenpp Abhd16a
Mfsd1 Mnt Dusp1 Inava Sox2 Rpp21 Bloc1s4 Spata32 Rnd3 Fzd2 Rpn2 Mroh8 Tada3 Arpc4 Zbtb40 Psmg1 Tmf1 Trim44 Sod2 Ppm1a Rbks Babam2 Lrif1 Zbtb47 Oxr1
Stab1 Gadd45gip1 Srsf7 Polr1g Rsad1 Rpl6 Rogdi Lrrc8a Ankrd46 Crbn Slc25a39 Plk2 Map7d1 Prpf39 Bola1 Zfp36l1 Fn1 Usp35 Kctd21 Iqch Aagab Banp S100a6 Btbd6 Ankfy1
Aldh4a1 Dhrs13 Zfp36l2 Usp36 Nme3 Rbm17 Orai3 Apol8 Gga1 Jun Bzw1 Myg1 Cpsf1 Srsf5 Sap25 Gins3 Stx16 Gtpbp10 Lrrc45 Drc8 Col3a1 Cenpx Cmya5 Nr2c2ap Aloxe3
Zfp827 H2az1 Gm13283 Spag9 Exosc10 Bcl6 Jmjd8 Ier5l Zfat Uspl1 Trmo Pknox1 Cdk11b Pik3r3 Mettl25 Cstf1 Ccdc59 Aurka Zcchc4 Rilp Nanos1 Dtwd2 Plk1 Hsp90ab1 Fer
Srsf11 Slc39a10 Lrrc40 F3 Zfp280d Tm7sf2 Slc12a6 Rrm1 Dhrs11 AI413582 Slc38a2 Exosc3 Rpl12 Lrsam1 Dnajc19 Bdnf Mmp17 Lonp2 Hmgn2 Ppig Med16 Dynlt2a2 Dynlt2a3 Errfi1 Abhd18
Dedd2 Coq3 Taf15 Wdr36 Tpm1 Med31 4930563E22Rik Gpbp1 Nsfl1c Mtmr6 Ckap5 Ermardl2 Yars1 Tarbp2 Slx4ip S100pbp Mkks Ddx41 Ddx20 Calm3 Cops7a Urgcp Slc8b1 Ndufaf4 Mnmip1
Trmt5 Slc38a6 Ahnak Cox16 Ube2i Wdr70 Rapgef1 Maz Mthfd2 Gcdh Sh3glb1 Rpl22 Zfp738 Rbm3 Dmac2 Mrm1 Eid1 Myh9 Brd8dc Timm8b Sdhd Traf7 Top1mt Prdm9 Cacng2
Prdm10 Grcc10 Esyt2 Peg3 Asah1 Ube2b Cd2bp2 Nipsnap2 Zranb2 Rint1 Tasp1 Kansl1 Gpcpd1 Sdf4 Med23 B3galt6 Npb Gale Agk Txnip Sf3b5 Klf14 Wasl Rnf166 Ctu2
Tnfrsf12a Cactin Homer1 Tex2 Prkci Polr2e Parp12 Myl6 Ss18l1 Psma7 Fkbp3 Tcte3 Pex3 Ccdc62 Adat2 Per2 Cc2d1a Brme1 A430057M04Rik Utp3 Tjp3 Nle1 Dazap1 Capn15 Arid3a
Tubgcp6 Slc72a1 Tigd3 Rsrc1 Ptpru Prorsd1 Nucleolin Blvra Rwdd2a Pgm3 Gtf2a1 Fbxo22 Bcr Adamts1 Rpl5 Prdx1 Timmdc1 Larp1 Hnrnpf Aasdh Slc25a23 Cdadc1 Tasor2 Rdh5 Mvk
Mmab Ciart Trap1 Pak4 Dgat2 Zdbf2 Ube2q1 Rhbdd3 Ewsr1 Aip Pex7 Iffo1 Hjurp Focad E2f6 A730008H23Rik Rpl23 Kctd9 Ints12 Gstcd Cdca2 Snx18 Piezo1 Ncaph2 Lmf2
Hmg20b Tmed3 Eif3e Rps7 Mcph1 Fam89b Fam3c Snx1 Rpl10 Inpp5k Ell Vta1 Trp53rkb Ssu72 Rab8a Pwp2 Chd8 Cenpu Rusc2 Rpp14 Ppp4r2 Plagl1 Htd2 Vps36 Tfip11
Colgalt1 Zbtb6 Supv3l1 Zfp706 Psat1 Ranbp2 Tox4 Rab2b Erdr1x Adsl Klf2 Rnf26 Paxip1 Zfp661 Mrps5 Mtf1 Cenpe Zfyve16 Natd1 Hapln2 Rnaseh2c Pip4k2b Nab2 Slc44a4 Sfi1
Mt2 Exoc2 Zcwpw1 Guf1 Ddx39b Slc17a9 Pts Parp2 Opn1sw Insr Tbl3 Rps3a1 Spata31e2 Ppia Fra10ac1 Usp12 Srcap Sec61a2 Ing3 Nek9 Kdm5a Tmsb4x Rnf44 Lgals3 Dedd
Gorasp2 Zfp367 Rhot1 Podnl1 Kbtbd7 Anapc11 Alyref Mycbp Ifi30 Hnrnpab Gas2 Fancf 3110040N11Rik Csf1 Ap1g1 Por Klhdc10 Mmaa AW549877 Mapkbp1 Mrpl1 Lox Usp21 Sptlc1 Pet117
Mrpl44 Kat14 Gins4 Trmt112 Prdx5 Krtap9-21 Krtap1-5 Ankrd13c Tgif1 Psmd3 Prr14l Stag1 Dcp1a Cyrib Unk Sars1 Lamtor3 Pam16 Gar1 Necab3 Ccnb1ip1 Alkbh6 Mfsd8 Klhl20 Ddit3
Cnot10 Zfp963 Ppid Plaa Man2b2 Ccdc57 Slc35c1 Chd2 Stk38l Ndst1 Lcmt2 Dlst Mapda Gnb2 Thoc5 Mtmr10 Ints10 Slc33a1 Rbm18 Mrrf Eif4b Sh3bgrl2 Pus7l Irak4 Sirt6
Ankrd24 S100a10 Ift57 Hps1 Hoxb9 Vps18 Prcc Oga Hdac5 Zfpl1 Dut Cops8 Cdca5 Ghdc Zfp292 Cebpd Tor1a Pisd Pcyt2 Nabp1 Ago1 Them6 Tdrd3 Scly Rnps1
Cycs 2310061I04Rik Ppcdc Ermard Timm21 Lacc1 Itprip Fbxo15 Ccdc122 Ocel1 Commd2 Sp2 Rpf2 Nup214 Gtf2ird2 Ggnbp1 Tbcb Sgce Polr2i Peg10 Naf1 Ehd1 Lrrc59 Zgrf1 Zfp81
Snx5 Nuf2 Ndufb3 Mgme1 Larp7 Haus4 Hycc2 Caap1 Rps6ka5 Nr2c1 Hap1 Abi3bp Napepld Ermardl1 Synrg Rab12 Pfn1 Otub2 Col11a2 Cnih4 Cltc Alkbh3 Slc25a22 Klhl24 Zpr1

Factor: Ctr9 (CTR9 homolog, Paf1/RNA polymerase II complex component)
